Organism: Sus scrofa
Source: Gene Ontology annotations
Aspect: molecular function
Evidence codes: IEA electronic annotation

Genes annotated directly (1):
- TRPA1: enables, IEA

GO term: temperature-gated cation channel activity
Enables the transmembrane transfer of a cation by a channel that opens in response to a temperature stimulus (e.g. exposure to a temperature range different than the optimal temperature for that organism).
Identifier: GO:0097604
Synonyms: temperature gated cation channel activity; temperature-activated cation channel activity; temperature-dependent cation channel activity
Parent terms: is a monoatomic cation channel activity; is a temperature-gated ion channel activity
